Organism: Homo sapiens
Source: Gene Ontology annotations
Aspect: biological process
Evidence codes: IEA electronic annotation; ISS sequence or structural similarity

Genes annotated directly (2):
- PRDM1 (PR/SET domain 1): involved in, ISS; IEA
- ZNF683 (zinc finger protein 683): involved in, ISS

Further genes annotated to more specific terms (2):
- ZBTB16 (zinc finger and BTB domain containing 16)
- TGFBR2 (transforming growth factor beta receptor 2)

GO term: regulation of NK T cell differentiation
Any process that modulates the frequency, rate or extent of natural killer T cell differentiation.
Identifier: GO:0051136
Synonyms: regulation of natural killer T cell differentiation; regulation of natural T cell differentiation; regulation of NK T lymphocyte differentiation; regulation of NK T-cell differentiation; regulation of NK T-lymphocyte differentiation; regulation of NKT cell differentiation
Parent terms: is a regulation of alpha-beta T cell differentiation
Regulates: regulates NK T cell differentiation
Child terms with annotated genes: positive regulation of NK T cell differentiation (2)
